# Hyperplastic polyposis syndrome

Organism: Homo sapiens
Source: DisGeNET, all sources
Class: Neoplastic Process

Score 0.3 or more (1):
- RNF43 (ring finger protein 43)

Score below 0.1, mostly text-mined (8):
BRAF, FAP, KRAS, SMAD4, MUTYH, NTHL1, MBD4, GREM1

UMLS: C4296896
